# Phospholipase C-mediated cascade; FGFR3

Organism: Homo sapiens
Source: Harmonizome dataset Reactome Pathways 2024
Set type: pathway
Association: protein-pathway associations from curated pathways
Measurement: association by literature curation

Genes (13):
- FGF8 (fibroblast growth factor 8)
- PLCG1 (phospholipase C gamma 1)
- FGF17 (fibroblast growth factor 17)
- FGF1 (fibroblast growth factor 1)
- FGFR3 (fibroblast growth factor receptor 3)
- FGF4 (fibroblast growth factor 4)
- FGF9 (fibroblast growth factor 9)
- FGF16 (fibroblast growth factor 16)
- FGF18 (fibroblast growth factor 18)
- FGF2 (fibroblast growth factor 2)
- FGF23 (fibroblast growth factor 23)
- FGF20 (fibroblast growth factor 20)
- FGF5 (fibroblast growth factor 5)

Link: https://reactome.org/PathwayBrowser/#/R-HSA-5654227
